# Human rhinovirus A85 1B

Organism: Homo sapiens
Source: Enrichr library Virus-Host PPI P-HIPSTer 2020
Set type: human proteins that interact, or are predicted to interact, with a virus or viral protein
Resource: http://phipster.org/

Genes (24):
CSMD3, BRCA1, APP, ITGA4, STAT1, CSMD2, ELAVL1, CSNK2A1, CD46, SELP, NPM1, SRC, FN1, GRB2, YWHAZ, CSMD1, SVEP1, CD55, YWHAE, YWHAB, STAT3, C4BPA, YWHAQ, YWHAG
